Organism: Homo sapiens
Source: KEA3, ARCHS4.coexp library
Content: genes co-expressed with the kinase across public RNA-seq samples

Co-expressed genes (300):
KIF13A, UGGT1, ACACA, PPP3CB, SLK, GTF3C1, MTPN, PRRC2A, IGSF3, ERBIN, KIF1B, TRRAP, NECTIN1, TIMP2, CACNG4, CTNND1, FAM219A, TMOD2, UBFD1, TRIP12, CNOT12, SMARCA4, SKI, ZBTB12, RERE,
PBX2, PLCG1, TENM3, YWHAG, NSD1, UBE4B, PTPN11, VAV2, CDK14, AFDN, HUWE1, EIF4G2, WDR82, CLSTN1, NUCKS1, RFX7, AKAP11, EIF4G1, UBR5, ZFP91, RAD23B, NCAM1, CTIF, IPO7, SEC16A,
B4GALT5, MLLT1, RTN4, ZFAND3, MYO5A, SP3, DDX6, ZNF609, SRRM2, NLGN2, CNOT1, AP1G1, NCKAP1, OCRL, PPP3R1, BASP1, NLK, KIF3C, TCAF1, ABL1, SYNGAP1, KIF5C, TMEM131, DNAJC5, HECTD1,
AKT3, RABGAP1, CCNI, ATXN7L3, HDGF, AGAP1, PRR12, WDFY3, MAP2, NSD2, ADD1, ECPAS, ZNF217, PAK2, HNRNPA3, MED13L, TAOK2, NACC1, HNRNPU, NDST1, HDLBP, EFNB2, DCLK1, ARHGEF11, CAPRIN1,
NEO1, AMOTL1, NF1, ZMIZ1, ANK2, NOTCH2, CBL, ARF3, WNK1, CADM4, DYNC1H1, STK39, PEG10, SPTBN1, SP1, RBFOX2, SETD5, RAI1, ITGAV, TMEM132A, RAB6B, UBA1, ROCK2, TJP1, CELSR3,
HNRNPUL2, DIP2B, DDX17, PANK3, SEPTIN3, ZNF664, PLXNA1, CLTC, GPR107, AFAP1, CHD4, LLGL1, GNB1, QKI, FAM120A, BLTP2, PRRC2B, CAMSAP1, ANP32A, PBX1, TMEM178B, ARHGAP35, TM9SF3, FAM168B, PATL1,
YLPM1, UBE3C, DYNLL2, PHF2, MED13, TCF20, MACF1, ACVR1B, ANKRD52, CHD3, ADGRL1, MIB1, ZC3H7B, PAFAH1B1, PTMS, NOP9, SH3BP4, ATP2A2, LAMC1, YBX1, GNAS, CKAP5, SCRN1, DYNC1LI2, PIP5K1A,
ATP9A, STRN, ATN1, LARP1, KHSRP, KDM5C, CCNG2, HIPK2, CCDC6, TRIM2, AHCTF1, ATP2B4, WDR26, BPNT2, GATAD2B, KDM3B, CELF3, G3BP2, PRPF8, TAOK1, TNPO2, CELSR2, AUTS2, EP300, MGAT5,
NDFIP1, CLASP1, ARHGAP32, FSCN1, ATRN, FEM1B, MTCL2, KDM1A, ANKRD17, CASK, CANX, KIDINS220, USP32, SPTAN1, CACNG7, NFIX, MSI2, MEGF8, AKT1, DAG1, DAB2IP, ARHGAP21, ZNF608, ADGRL2, ACTR2,
GTF2IP4, TRIO, VANGL2, ARHGEF12, CSDE1, NIN, PICALM, FBXW11, MAP4K4, RNF169, AP2B1, KIF5B, CHD8, CMIP, TET3, ZSWIM6, PRKACA, SLC7A1, ZMYND11, DDX42, NUFIP2, UBE2H, GDI1, LSM14B, NSG2,
CAMSAP2, NMNAT2, RPRD2, UHMK1, PRKAR1A, HNRNPUL2-BSCL2, UBQLN1, PIP4K2B, VAPB, TEAD1, MTOR, BCL9L, HNRNPUL1, SMG7, FAM168A, SREBF2, APP, CERS6, ANKRD50, CBX1, SCARB2, RAB5B, SFPQ, GTF2I, DPYSL3,
IGF2R, EIF4B, PIK3R3, SUPT6H, HECTD4, PTPRS, DICER1, UBR4, BMPR2, DNAJC13, CDC42BPB, AFF4, NFE2L1, DVL3, TMEFF1, PURB, IRS1, MPRIP, TNPO1, PTPRK, MAP4, EIF4G3, KPNB1, SLC35E2B, KMT2D

Kinase: GSK3B (glycogen synthase kinase 3 beta)
